TOB1 (Homo sapiens): relations recorded in curated interaction databases

TOB1 interacts with APP (BioGRID) [PMID 21832049]; ATE1 (IntAct/BioGRID) [PMID 28514442, 33961781]; CBL (BioGRID) [PMID 36470425]; CDC7 (BioGRID) [PMID 23066029]; CDC73 (HPRD) [PMID 15632063]; CHAF1A (BioGRID) [PMID 17785442]; CNOT1 (IntAct/BioGRID) [PMID 18377426, 26496610, 28514442, 33961781]; CNOT10 (IntAct/BioGRID) [PMID 18377426, 28514442, 33961781]; CNOT11 (IntAct/BioGRID) [PMID 28514442, 33961781]; CNOT2 (IntAct/BioGRID) [PMID 18377426, 28514442, 33961781]; CNOT3 (IntAct/BioGRID) [PMID 18377426, 28514442, 33961781]; CNOT6 (IntAct/BioGRID) [PMID 28514442, 33961781]; CNOT6L (IntAct/BioGRID) [PMID 18377426, 28514442, 33961781]; CNOT7 (IntAct/BioGRID/HPRD) [PMID 10602502, 18056425, 18377426, 19276069, 20595394, 21336257 and 4 more]; CNOT8 (IntAct/BioGRID) [PMID 28514442, 33961781]; CNOT9 (IntAct/BioGRID) [PMID 18377426, 28514442, 33961781]; CORO7 (BioGRID) [PMID 21130766]; CPEB3 (IntAct) [PMID 21336257]; CPEB4 (IntAct) [PMID 21336257]; CTNNB1 (BioGRID) [PMID 16890162]; CTR9 (HPRD) [PMID 15632063]; DDX3X (IntAct) [PMID 18377426]; DDX5 (IntAct) [PMID 18377426]; DTL (BioGRID) [PMID 23066029]; ELAVL1 (BioGRID) [PMID 19322201].
TOB1 interacts with FBXL13 (BioGRID) [PMID 29348145]; FGFR3 (IntAct) [PMID 32814053]; FHL2 (IntAct/BioGRID) [PMID 28514442, 33961781]; GSN (IntAct) [PMID 32814053]; HNRNPA2B1 (IntAct) [PMID 18377426]; HNRNPF (IntAct) [PMID 18377426]; HNRNPH1 (IntAct) [PMID 18377426]; HNRNPH2 (IntAct) [PMID 18377426]; HNRNPH3 (IntAct) [PMID 18377426]; HNRNPK (IntAct) [PMID 18377426]; KHDRBS1 (IntAct) [PMID 18377426]; MAPK1 (BioGRID/HPRD) [PMID 12151396]; MAPK9 (BioGRID) [PMID 12151396]; MARCKS (BioGRID/HPRD) [PMID 11327693]; NXF1 (BioGRID) [PMID 22658674]; OBI1 (IntAct/BioGRID) [PMID 28514442, 33961781]; PABPC1 (IntAct/BioGRID/HPRD) [PMID 17785442, 18056425, 20595394]; PAN2 (BioGRID) [PMID 17785442]; RAVER1 (IntAct/BioGRID) [PMID 18377426, 28514442, 33961781]; ROCK2 (IntAct) [PMID 30413785]; RPS6KA1 (BioGRID) [PMID 11260258]; SCMH1 (IntAct/BioGRID/HPRD) [PMID 16169070]; SEC63 (HPRD) [PMID 15632063]; SETDB1 (IntAct/BioGRID/HPRD) [PMID 16169070]; SKP2 (BioGRID) [PMID 16951159].
TOB1 interacts with SMAD1 (BioGRID/HPRD) [PMID 11163184]; SMAD3 (BioGRID/HPRD) [PMID 11163184, 16890162]; SMAD4 (BioGRID/HPRD) [PMID 11163184]; SMAD5 (BioGRID/HPRD) [PMID 11163184]; SMAD6 (HPRD) [PMID 12782279]; SMAD9 (BioGRID/HPRD) [PMID 11163184]; STAT3 (IntAct) [PMID 30413785]; TARDBP (IntAct) [PMID 18377426, 32814053]; TIA1 (IntAct) [PMID 18377426]; TNKS1BP1 (IntAct/BioGRID) [PMID 18377426, 28514442, 33961781]; UBR5 (BioGRID) [PMID 21726813].